Organism: Mus musculus (genes given as human orthologs)
Source: Harmonizome dataset MPO Gene-Phenotype Associations
Set type: phenotype
Association: gene-phenotype associations from phenotyping studies of knockout mice
Measurement: association by various assays depending on phenotype

Genes (13):
CHRD, DLX5, EYA1, FOXC2, GJA1, GSC, HAND2, OSR2, PAX9, PITX1, RSPO2, TBX1, TCOF1

Gene set: decreased tympanic ring size
smaller than average tympanic ring (Mammalian Phenotype Ontology, MP_0006020)
Link: http://www.informatics.jax.org/searches/Phat.cgi?id=MP:0006020
